GO0043252 sodium independent organic anion transport
Homo sapiens, miEAA, miRWalk GO mature

microRNAs (10):
hsa-let-7e-5p, hsa-miR-218-1-3p, hsa-miR-148b-3p, hsa-miR-215-5p, hsa-miR-181a-5p, hsa-miR-615-3p, hsa-miR-92b-3p, hsa-miR-26b-5p, hsa-miR-335-5p, hsa-miR-192-5p
